oxalate degradation VI
Saccharomyces cerevisiae, YeastCyc, ConsensusPathDB

Genes (3):
- FDH1 (formate dehydrogenase (NAD+))
- PCS60 (Pcs60p)
- PXP1 (putative indolepyruvate decarboxylase family protein)
